Gene list: myosin i complex
Species: Homo sapiens
Database: Harmonizome dataset COMPARTMENTS Text-mining Protein Localization Evidence Scores
Description: A myosin complex containing a class I myosin heavy chain and associated light chains; myosin I heavy chains are single-headed, possess tails of various lengths, and do not self-associate into bipolar filaments; myosin I complexes are involved in diverse processes related to membrane traffic and cell movement. (Gene Ontology, GO_0045160)
Set type: cellular component
Association: protein-cellular component associations from automated text-mining of biomedical literature
Measurement: association by text-mining

Genes (9):
- MYO1A (myosin IA)
- MYO1B (myosin IB)
- MYO1D (myosin ID)
- MYO1E (myosin IE)
- MYO1C (myosin IC)
- PLS1 (plastin 1)
- CALM2 (calmodulin 2)
- CALM3 (calmodulin 3)
- CALM1 (calmodulin 1)
